Gene list: PPFIA1
Species: Homo sapiens
Database: Enrichr library BioPlex 2017
Set type: proteins that physically interact with the named protein or belong to its complex
Resource: http://bioplex.hms.harvard.edu/

Genes (12):
- EXOC8 (exocyst complex component 8)
- PHAF1 (phagophore assembly factor 1)
- SERPINB2 (serpin family B member 2)
- GPS2 (G protein pathway suppressor 2)
- STX11 (syntaxin 11)
- CCDC120 (coiled-coil domain containing 120)
- NF2 (NF2, moesin-ezrin-radixin like (MERLIN) tumor suppressor)
- IL17RE (interleukin 17 receptor E)
- TTC9B (tetratricopeptide repeat domain 9B)
- CYP4X1 (cytochrome P450 family 4 subfamily X member 1)
- LLGL2 (LLGL scribble cell polarity complex component 2)
- PPP2CB (protein phosphatase 2 catalytic subunit beta)
